Kabuki syndrome
Xenopus laevis, Alliance of Genome Resources disease annotations

A syndrome characterized by multiple congenital anomalies and mental retardation. Other characteristics include a peculiar facial gestalt, short stature, skeletal and visceral abnormalities, cardiac anomalies, and immunological defects.

Identifier: DOID:0060473
Synonyms: Kabuki make up syndrome; Kabuki makeup syndrome; KMS; Niikawa-Kuroki syndrome
Parent terms: is a syndrome; is a vestibular disease; is a hematopoietic system disease; is a Multiple Abnormalities
Evidence codes: IEA electronic annotation

Associated genes (4):
- kdm6a.L (lysine demethylase 6A L homeolog): implicated via orthology, IEA based on KDM6A (Hsa)
- kmt2d.L (lysine methyltransferase 2D L homeolog): implicated via orthology, IEA based on KMT2D (Hsa)
- kdm6a.S (lysine demethylase 6A S homeolog): implicated via orthology, IEA based on KDM6A (Hsa)
- kmt2d.S (lysine methyltransferase 2D S homeolog): implicated via orthology, IEA based on KMT2D (Hsa)
